# EBF1

Organism: Homo sapiens
Source: miEAA, TransmiR Transcription factors precursor

microRNAs (565):
hsa-mir-3202-1, hsa-mir-151a, hsa-mir-6732, hsa-mir-450a-1, hsa-mir-6836, hsa-mir-6777, hsa-mir-6753, hsa-mir-1233-2, hsa-mir-125b-2, hsa-mir-4281, hsa-mir-6813, hsa-mir-933, hsa-mir-449c, hsa-mir-6877, hsa-mir-4443, hsa-mir-141, hsa-mir-93, hsa-mir-5571, hsa-mir-571, hsa-mir-3688-2, hsa-mir-6847, hsa-mir-3654, hsa-mir-6871, hsa-mir-6826, hsa-mir-3915,
hsa-mir-640, hsa-mir-4442, hsa-mir-3191, hsa-mir-4320, hsa-mir-887, hsa-mir-8055, hsa-mir-5192, hsa-mir-378d-1, hsa-mir-4743, hsa-mir-6895, hsa-mir-3180-5, hsa-mir-4751, hsa-mir-4999, hsa-mir-765, hsa-mir-3689b, hsa-mir-29c, hsa-mir-208b, hsa-mir-6801, hsa-mir-4315-2, hsa-mir-4659b, hsa-mir-3199-2, hsa-mir-7112, hsa-mir-6831, hsa-mir-6791, hsa-mir-663a,
hsa-mir-12115, hsa-mir-6825, hsa-mir-142, hsa-mir-675, hsa-mir-4474, hsa-mir-4644, hsa-mir-6804, hsa-mir-6719, hsa-mir-4688, hsa-mir-185, hsa-mir-4324, hsa-mir-10393, hsa-mir-3680-2, hsa-mir-3529, hsa-mir-103a-2, hsa-mir-548n, hsa-mir-6850, hsa-mir-3162, hsa-mir-3689d-2, hsa-mir-6785, hsa-mir-6751, hsa-mir-4713, hsa-mir-760, hsa-mir-7703, hsa-let-7f-2,
hsa-mir-2116, hsa-mir-562, hsa-mir-3675, hsa-mir-6881, hsa-mir-1469, hsa-mir-450b, hsa-mir-320e, hsa-mir-4326, hsa-mir-619, hsa-mir-1260b, hsa-mir-8085, hsa-mir-3161, hsa-mir-4539, hsa-mir-6880, hsa-mir-6782, hsa-mir-3139, hsa-mir-5695, hsa-mir-6862-2, hsa-mir-4285, hsa-mir-484, hsa-mir-342, hsa-mir-921, hsa-mir-7706, hsa-mir-646, hsa-mir-4537,
hsa-mir-1825, hsa-mir-4647, hsa-mir-6800, hsa-mir-3689e, hsa-mir-6780b, hsa-mir-4708, hsa-mir-922, hsa-mir-3679, hsa-mir-3202-2, hsa-mir-4523, hsa-mir-5193, hsa-mir-4659a, hsa-mir-5196, hsa-mir-4674, hsa-mir-4745, hsa-mir-6717, hsa-mir-564, hsa-mir-6513, hsa-mir-5582, hsa-mir-885, hsa-mir-4742, hsa-mir-1208, hsa-mir-150, hsa-mir-6736, hsa-mir-3180-2,
hsa-mir-6771, hsa-mir-548aw, hsa-mir-3941, hsa-mir-6862-1, hsa-mir-26b, hsa-mir-3194, hsa-mir-6796, hsa-mir-548f-5, hsa-mir-3128, hsa-mir-6788, hsa-mir-3170, hsa-mir-4799, hsa-mir-3907, hsa-mir-6515, hsa-mir-6802, hsa-mir-762, hsa-mir-449a, hsa-mir-625, hsa-mir-3192, hsa-mir-6852, hsa-mir-6822, hsa-mir-1255b-2, hsa-mir-4740, hsa-mir-6799, hsa-mir-4511,
hsa-mir-4800, hsa-mir-3150b, hsa-mir-4690, hsa-mir-612, hsa-mir-6886, hsa-mir-4254, hsa-mir-181d, hsa-mir-1249, hsa-mir-4422, hsa-mir-766, hsa-mir-106b, hsa-mir-6878, hsa-mir-4452, hsa-mir-1278, hsa-mir-4802, hsa-mir-4761, hsa-mir-1972-1, hsa-mir-6885, hsa-mir-425, hsa-mir-648, hsa-mir-4492, hsa-mir-3166, hsa-mir-6499, hsa-mir-652, hsa-mir-1184-1,
hsa-mir-4473, hsa-mir-604, hsa-mir-423, hsa-mir-4784, hsa-mir-2278, hsa-mir-6763, hsa-mir-3610, hsa-mir-620, hsa-mir-553, hsa-mir-6731, hsa-mir-4496, hsa-mir-1302-5, hsa-mir-6766, hsa-mir-152, hsa-mir-1908, hsa-mir-4734, hsa-mir-6511b-1, hsa-mir-146a, hsa-mir-1204, hsa-mir-22, hsa-mir-3614, hsa-mir-3155a, hsa-mir-8089, hsa-mir-4657, hsa-mir-548o,
hsa-mir-3605, hsa-mir-4284, hsa-mir-6504, hsa-mir-6830, hsa-mir-6752, hsa-mir-4437, hsa-mir-6861, hsa-mir-449b, hsa-mir-621, hsa-mir-4641, hsa-mir-101-2, hsa-mir-365a, hsa-mir-3657, hsa-mir-4256, hsa-mir-629, hsa-mir-4639, hsa-mir-12124, hsa-mir-1537, hsa-mir-5698, hsa-mir-548o-2, hsa-mir-5010, hsa-mir-542, hsa-mir-4673, hsa-mir-4498, hsa-mir-6780a,
hsa-mir-4633, hsa-mir-5708, hsa-mir-6770-3, hsa-mir-450a-2, hsa-mir-3134, hsa-mir-5587, hsa-mir-12136, hsa-mir-548e, hsa-mir-324, hsa-mir-378a, hsa-mir-378i, hsa-mir-3159, hsa-mir-7110, hsa-mir-181c, hsa-mir-7847, hsa-mir-4448, hsa-mir-3621, hsa-mir-12127, hsa-mir-5697, hsa-mir-4493, hsa-mir-6069, hsa-mir-29b-2, hsa-mir-3135a, hsa-mir-219a-1, hsa-mir-4512,
hsa-mir-3137, hsa-mir-6759, hsa-mir-8077, hsa-mir-4489, hsa-mir-4670, hsa-mir-671, hsa-mir-6511a-1, hsa-mir-641, hsa-mir-10397, hsa-mir-132, hsa-mir-6502, hsa-mir-1248, hsa-mir-6803, hsa-mir-6745, hsa-mir-126, hsa-mir-1227, hsa-mir-9-2, hsa-mir-1244-1, hsa-mir-4506, hsa-mir-6842, hsa-mir-1304, hsa-mir-128-1, hsa-mir-4645, hsa-mir-103a-1, hsa-mir-16-1,
hsa-mir-6769a, hsa-mir-623, hsa-mir-139, hsa-mir-3648-2, hsa-mir-4476, hsa-mir-3142, hsa-mir-6774, hsa-mir-3689f, hsa-mir-632, hsa-mir-6793, hsa-mir-95, hsa-mir-4488, hsa-mir-4292, hsa-mir-6079, hsa-mir-4723, hsa-mir-3940, hsa-mir-2861, hsa-mir-6756, hsa-mir-548ac, hsa-mir-3175, hsa-mir-4466, hsa-mir-548at, hsa-mir-4521, hsa-mir-548t, hsa-mir-4640,
hsa-mir-1470, hsa-mir-6776, hsa-mir-6837, hsa-mir-6882, hsa-mir-3180-1, hsa-mir-5195, hsa-mir-4269, hsa-mir-624, hsa-mir-5680, hsa-mir-4754, hsa-mir-4748, hsa-mir-4471, hsa-mir-4764, hsa-mir-583, hsa-mir-548aa-2, hsa-mir-4516, hsa-mir-1827, hsa-mir-4651, hsa-mir-33a, hsa-mir-4750, hsa-mir-10392, hsa-mir-1271, hsa-mir-6716, hsa-mir-125a, hsa-mir-3153,
hsa-mir-7109, hsa-mir-5684, hsa-mir-6833, hsa-mir-3689d-1, hsa-mir-3183, hsa-mir-4513, hsa-mir-589, hsa-mir-5190, hsa-mir-3140, hsa-mir-8064, hsa-mir-4781, hsa-mir-3689c, hsa-mir-4420, hsa-mir-99b, hsa-mir-548h-2, hsa-mir-6721, hsa-mir-4518, hsa-mir-10395, hsa-mir-1200, hsa-mir-155, hsa-mir-5690, hsa-mir-556, hsa-mir-4504, hsa-mir-6853, hsa-mir-6730,
hsa-mir-4540, hsa-mir-6789, hsa-let-7i, hsa-mir-6805, hsa-mir-4316, hsa-mir-6783, hsa-mir-3127, hsa-mir-10394, hsa-mir-3912, hsa-mir-10523, hsa-mir-6790, hsa-mir-6829, hsa-mir-4505, hsa-mir-6807, hsa-mir-4487, hsa-mir-492, hsa-mir-378e, hsa-mir-3200, hsa-mir-3960, hsa-mir-6810, hsa-mir-6735, hsa-mir-5088, hsa-mir-6835, hsa-mir-4676, hsa-mir-6529,
hsa-mir-194-2, hsa-mir-4687, hsa-mir-661, hsa-mir-4706, hsa-mir-4677, hsa-mir-1276, hsa-mir-4446, hsa-mir-3613, hsa-mir-638, hsa-mir-4514, hsa-mir-7843, hsa-mir-3174, hsa-mir-4515, hsa-mir-4724, hsa-mir-938, hsa-mir-4293, hsa-mir-626, hsa-mir-3188, hsa-mir-5194, hsa-mir-4449, hsa-mir-7850, hsa-mir-3681, hsa-mir-3922, hsa-mir-1284, hsa-mir-3198-2,
hsa-mir-1225, hsa-mir-769, hsa-mir-10398, hsa-mir-4736, hsa-mir-1343, hsa-mir-548s, hsa-mir-4479, hsa-mir-4771-2, hsa-mir-636, hsa-mir-4767, hsa-mir-429, hsa-mir-4530, hsa-mir-3942, hsa-let-7c, hsa-mir-584, hsa-mir-3661, hsa-mir-6865, hsa-mir-3662, hsa-mir-6728, hsa-mir-4278, hsa-mir-3150a, hsa-mir-10400, hsa-mir-4519, hsa-mir-4507, hsa-mir-8086,
hsa-mir-5787, hsa-mir-6814, hsa-mir-4485, hsa-mir-7853, hsa-mir-210, hsa-mir-548al, hsa-mir-548b, hsa-mir-1273c, hsa-mir-5189, hsa-mir-3190, hsa-mir-4775, hsa-mir-1229, hsa-mir-15a, hsa-mir-3678, hsa-mir-4477b, hsa-mir-3180-4, hsa-mir-10525, hsa-mir-3180-3, hsa-mir-10396a, hsa-mir-10522, hsa-mir-628, hsa-mir-1302-4, hsa-mir-4715, hsa-mir-99a, hsa-mir-6747,
hsa-mir-1180, hsa-mir-6864, hsa-mir-4710, hsa-mir-6770-1, hsa-mir-4655, hsa-mir-7-1, hsa-mir-193b, hsa-mir-4538, hsa-mir-12122, hsa-mir-4457, hsa-mir-4671, hsa-mir-4646, hsa-mir-1976, hsa-mir-3124, hsa-mir-8072, hsa-mir-6738, hsa-mir-103b-2, hsa-mir-3652, hsa-mir-3122, hsa-mir-6808, hsa-mir-3198-1, hsa-mir-6854, hsa-mir-548bb, hsa-mir-3909, hsa-mir-1914,
hsa-mir-33b, hsa-mir-326, hsa-mir-4434, hsa-mir-5093, hsa-mir-3689a, hsa-mir-4782, hsa-mir-4648, hsa-mir-1843, hsa-mir-2355, hsa-mir-1207, hsa-mir-7974, hsa-mir-642a, hsa-mir-548k, hsa-mir-3978, hsa-mir-3692, hsa-mir-1289-1, hsa-mir-3919, hsa-mir-1587, hsa-mir-1226, hsa-mir-339, hsa-mir-6787, hsa-mir-4685, hsa-mir-5003, hsa-mir-4480, hsa-mir-3176,
hsa-mir-4263, hsa-mir-3975, hsa-mir-7852, hsa-mir-26a-1, hsa-mir-6823, hsa-mir-3677, hsa-mir-192, hsa-mir-4726, hsa-mir-548c, hsa-mir-4310, hsa-mir-579, hsa-mir-616, hsa-mir-4462, hsa-mir-6746, hsa-mir-21, hsa-mir-6883, hsa-mir-4499, hsa-mir-6762, hsa-mir-1273h, hsa-mir-330, hsa-mir-3945, hsa-mir-4774, hsa-mir-1302-8, hsa-mir-940, hsa-mir-200c,
hsa-mir-4295, hsa-mir-5091, hsa-mir-548p, hsa-mir-603, hsa-mir-6797, hsa-mir-4425, hsa-mir-1237, hsa-mir-7152, hsa-mir-650, hsa-mir-4329, hsa-mir-4728, hsa-mir-4786, hsa-mir-3680-1, hsa-mir-4325, hsa-mir-3926-1, hsa-mir-4315-1, hsa-mir-4312, hsa-mir-4299, hsa-mir-25, hsa-mir-5706, hsa-mir-1910, hsa-mir-1294, hsa-mir-191, hsa-mir-647, hsa-mir-4531,
hsa-let-7e, hsa-mir-98, hsa-mir-3649, hsa-mir-7976, hsa-mir-4654, hsa-mir-6870, hsa-mir-551a, hsa-mir-212, hsa-mir-591, hsa-mir-3115, hsa-mir-548d-2, hsa-mir-3164, hsa-mir-6509, hsa-mir-920, hsa-mir-937
